# regulation of retinoic acid receptor signaling pathway

Organism: Macaca mulatta
Source: Gene Ontology annotations
Aspect: biological process
Evidence codes: IBA biological aspect of ancestor; IEA electronic annotation; ISS sequence or structural similarity

Any process that modulates the frequency, rate or extent of retinoic acid receptor signaling pathway activity.

Genes annotated directly (4):
- SNW1 (SNW domain containing 1): involved in, IEA
- AKR1C1 (aldo-keto reductase family 1, member C1 (dihydrodiol dehydrogenase 1; 20-alpha (3-alpha)-hydroxysteroid dehydrogenase)): involved in, ISS
- LOC711440 (aldo-keto reductase family 1 member C3): involved in, IEA
- DHRS3 (dehydrogenase/reductase 3): involved in, IBA

Further genes annotated to more specific terms (8):
CNOT1, NR2C1, CTBP2, KLF2, EZH2, LOC700564, CALR, TRIM16

Identifier: GO:0048385
Synonyms: regulation of RAR signaling pathway; regulation of retinoic acid receptor signalling pathway
Parent terms: is a regulation of intracellular signal transduction
Regulates: regulates retinoic acid receptor signaling pathway
Child terms with annotated genes: positive regulation of retinoic acid receptor signaling pathway (4); negative regulation of retinoic acid receptor signaling pathway (4)
